# HOUAI

Organism: Homo sapiens
Source: Harmonizome dataset DepMap CRISPR Gene Dependency
Set type: cell line
Association: gene-cell line associations by sensitivity of cell line to gene knockdown
Measurement: relative cell proliferation

Endometrial Carcinoma cell line (Cancer Dependency Map)

Genes (356):
HOXA3, ZRANB3, SOHLH1, SLC25A2, AHSP, MBOAT4, TMEM204, SALL3, SH3BGRL3, UGT3A2, AKR7A2, ZBTB34, AMER3, SOCS2, CPLX2, GASK1A, SLC43A2, OLFM4, OR14J1, FOXI2, ZNF10, C1orf159, MARCKSL1, TMEM220, TCEA3,
SH3PXD2A, HOXA7, OR1Q1, VSTM5, LCN2, KLHDC4, DMKN, COL8A1, ADA2, FUS, MECOM, CPZ, CD14, DNAJC2, CCL7, KLHL40, KSR2, PPP6R2, ZCCHC17, NCOR1, SFRP1, DTX2, PRDM7, ARHGEF40, LYPD1,
ITGA3, DNAI2, CD151, SSC4D, GPR6, WRN, HIVEP3, BIN3, KAT14, CSNK2A1, PSME1, CR1L, BPIFB4, C4orf46, ORMDL3, SIRT3, C1QTNF6, KCTD8, TMEM64, TRPM2, NDN, EFS, GOLGA7, SNED1, SPMIP8,
PDX1, DCLRE1C, ZNF648, NHEJ1, ZFAT, SULT2B1, RNF121, PRKACG, SPINT2, EHMT1, B4GALNT4, H2AC1, FARP1, TRPV5, IL17D, B3GNT7, LRCH3, PAX8, SSR1, AARD, PTPN7, SLURP1, PRG3, GNG13, HBQ1,
DGCR6L, RELL1, HPCAL4, KRT19, GRK7, SLC16A8, SMAD1, TOX2, DPPA5, PTRH1, DUS3L, FLOT1, NRSN2, RBM7, SP5, FRY, SGPL1, RASAL1, MICU2, DUSP26, CMTM2, MAP2, RBFOX3, MORN5, RADIL,
B3GNT3, FRG2B, SET, TGIF1, RER1, OR2B11, KRTAP10-2, USF2, SLX4, OR51S1, PCDHB12, FKBP8, ZNF775, TMEM143, C1QTNF5, KCNN4, GOLGA7B, GRHPR, MCM9, LAMB4, KLHDC8A, PTPRN2, CPAP, MARCHF8, FAM171A2,
ATP6V0E1, LHX8, RTP1, EXOC7, KRABD1, ZNF683, CAMKK2, GATA3, FRG2C, ZNF212, AK1, MTA2, CAMK1G, SOX4, ZBTB10, GCM1, ZNF551, CDH15, CFDP1, MCTS1, NR1D1, CTRB2, FBXW7, SMPDL3B, SLC25A33,
MYL12A, FAM162B, HNF1B, ZBTB40, FCRL1, HOMER2, KCNK10, SLC25A25, RASSF7, BET1L, CYSRT1, PF4, CIDEC, PRDM9, PIGB, ITGB1, VPS37C, DCAF8L1, BECN1, SPHK2, MDM4, LCN10, GAMT, VPS36, ZNF771,
ZBED4, HES6, HOXC12, ARID5B, GPC6, PDZK1IP1, MUS81, ASPSCR1, FANCD2, DIAPH1, SLC22A25, BNIP5, SLC35G5, DCTN1, RAX, PALB2, ARHGAP29, TMEM140, ZCCHC2, PHC1, PARD3, TPM2, PGGHG, ERCC4, CERCAM,
CEND1, RAMP1, KRT15, STX6, FAM161B, SH2D3C, COL19A1, RFWD3, FDXACB1, ANKRD34C, SCN1A, MAPK1IP1L, LHX5, RPEL1, SLC25A28, SENP1, ADGRE3, VWA8, OR9A2, FAM194C, VSTM2L, OR2W3, PARM1, C1QA, NANOS3,
TMEM8B, ZNF414, CACNA1A, TBC1D13, RHBDF2, CD46, CCT8L2, RGMA, GPC2, CCDC92, NCSTN, FXYD3, IL10, TUBA3C, RCC2, VAMP2, ARHGEF16, CD5, BHLHA15, TSC22D3, BARHL1, PSENEN, WDR89, DRC5, TBC1D16,
CCDC93, FGF5, RANBP10, ARID1B, SPRN, TMEM74B, GALNTL5, SSR3, C1orf162, PALM, TMT1A, CHLSN, ARFGAP1, VAMP5, P2RY11, OVOL2, NMBR, ZNF20, GRID1, ADRB1, OR4D6, LRRC20, KRT13, ZFP28, CANT1,
SPMAP1, MKI67, ERICH5, UBE2T, FBLIM1, TMEM86B, CEP85, HCRTR2, FANCI, IST1, SREK1, GLT6D1, NRM, BCAP31, ABCB9, PCBP3, EXOC3L1, DMRT3, SLC35G3, ARHGAP15, KCNG1, LRFN2, ACSL3, MZB1, SRRM2,
ASGR1, DIAPH3, OR13C4, RNF2, TLNRD1, SEBOX, LCE3D, MOGS, CAB39, OR4C6, CENPP, LRRC8B, DKK1, MXRA7, SULT4A1, FAM110D, KHDC1, IGFBP6, PPHLN1, DNPEP, TRAPPC6A, FGD1, TOR2A, SLC27A5, LAMA3,
AK8, IGHMBP2, HDGF, MINK1, CBLN3, DNAJB1

Link: https://depmap.org/portal/cell_line/ACH-002027
